# perinuclear region of cytoplasm (GO:0048471)

Organism: Drosophila melanogaster
Source: FlyEnrichr library GO Cellular Component 2018
Set type: genes annotated to a Gene Ontology cellular component

Genes (69):
Hakai, Fhos, SCCRO3, Abi, Catsup, dlg1, Msp300, Nhe3, Tsp68C, vas, ninaE, NetB, GMF, Cnx99A, svr, SH3PX1, Mlf, wash, chic, mbl, Vha55, AGO1, tum, Pdi, alphaTub84D,
alphaTub67C, Diap2, ptc, Gclc, mael, klar, Plod, neur, ncd, cuff, Ptp61F, S, FBXO11, msk, l(2)efl, koi, ATP7, ben, Lerp, sqh, TBPH, Charon, Osbp, Gga, Mapmodulin,
RanGAP, Xport-A, Rep, tapas, Psn, nuf, orb2, krimp, Chc, cher, CRIF, Hsp83, Golgin97, Rab11, Kebab, gus, heca, alphaTub84B, Cul2
